Organism: Homo sapiens
Source: DSigDB
Evidence: kinase inhibitor profiling, Roche panel

Targets (1):
- STK17A (serine/threonine kinase 17a): Ki 12.5893 nM

Compound: Kinome_2547
